Set: pomt1
Organism: Homo sapiens
Source: Harmonizome dataset GeneRIF Biological Term Annotations
Set type: biological term
Association: gene-biological term associations from literature-supported statements describing functions of genes
Measurement: association by literature curation
protein-O-mannosyltransferase 1. The protein encoded by this gene is an O-mannosyltransferase that requires interaction with the product of the POMT2 gene for enzymatic function. The encoded protein is found in the membrane of the endoplasmic reticulum. Defects in this gene are a cause of Walker-Warburg syndrome (WWS) and limb-girdle muscular dystrophy type 2K (LGMD2K). Several transcript variants encoding different isoforms have been found for this gene.[provided by RefSeq, Oct 2008] (NCBI Entrez Gene Database, 10585)

Genes (3):
- POMT1 (protein O-mannosyltransferase 1)
- POMT2 (protein O-mannosyltransferase 2)
- POMGNT1 (protein O-linked mannose N-acetylglucosaminyltransferase 1 (beta 1,2-))
